juice
Homo sapiens, Harmonizome dataset GeneRIF Biological Term Annotations

The extractable fluid contents of cells or tissues. (BRENDA Tissue and Enzyme Source Ontology, BTO_0000659)

Set type: biological term
Association: gene-biological term associations from literature-supported statements describing functions of genes
Measurement: association by literature curation

Genes (39):
A1BG, ABCB1, AGR2, APOB, BMP4, CCNI, CDKN2A, CFTR, CYP3A4, CYP3A5, DEFB4A, GDF15, GDI2, GNAS, GSTM1, GSTT1, KRAS, LCN2, MIR129-1, MIR129-2, MIR155, MIR196A1, MIR196A2, MMP9, MTTP,
MUC1, MUC2, MUC4, NPTX2, PARK7, PNLIP, PRKAA1, S100P, SERPINA1, SLCO1A2, SLCO2B1, TERT, TP53, TTR
